Organism: Mus musculus
Source: Gene Ontology annotations
Aspect: biological process
Evidence codes: ISO sequence orthology

Genes annotated directly (1):
- Cnih2 (cornichon family AMPA receptor auxiliary protein 2): involved in, ISO

GO term: negative regulation of anterograde synaptic vesicle transport
Any process that stops, prevents or reduces the frequency, rate or extent of anterograde synaptic vesicle transport.
Identifier: GO:1903743
Synonyms: down regulation of anterograde synaptic vesicle transport; down-regulation of anterograde synaptic vesicle transport; downregulation of anterograde synaptic vesicle transport
Parent terms: is a negative regulation of vesicle transport along microtubule; is a negative regulation of synaptic vesicle transport; is a regulation of anterograde synaptic vesicle transport
Regulates: negatively regulates anterograde synaptic vesicle transport
